positive regulation of biosynthetic process of antibacterial peptides active against Gram-positive bacteria
Rattus norvegicus, Gene Ontology annotations

Any process that activates or increases the frequency, rate, or extent of biosynthesis of antibacterial peptides active against Gram-positive bacteria.

Identifier: GO:0006965
Synonyms: anti-Gram-positive bacterial peptide induction; anti-Gram-positive bacterial polypeptide induction; up regulation of biosynthetic process of antibacterial peptides active against Gram-positive bacteria; up-regulation of biosynthetic process of antibacterial peptides active against Gram-positive bacteria; upregulation of biosynthetic process of antibacterial peptides active against Gram-positive bacteria
Parent terms: is a regulation of biosynthetic process of antibacterial peptides active against Gram-positive bacteria; is a positive regulation of antibacterial peptide biosynthetic process
Regulates: positively regulates biosynthetic process of antibacterial peptides active against Gram-positive bacteria
Aspect: biological process
Evidence codes: ISO sequence orthology

Genes annotated directly (1):
- Nod2 (nucleotide-binding oligomerization domain containing 2): acts upstream of or within, ISO
